REACTOME_REGULATION_OF_HOMOTYPIC_CELL_CELL_ADHESION
Homo sapiens, MSigDB 2026.2.Hs, Reactome pathways

Regulation of Homotypic Cell-Cell Adhesion

Exact source: R-HSA-9759476

Members (223):
ACTA1, ACTA2, ACTB, ACTC1, ACTG1, ACTG2, ADAM19, ADAM33, ADRM1, AGO1, AGO2, AGO3, AGO4, AMOT, ANGPTL4, ANK3, ARHGAP32, ARID1A, BANP, BHLHE22, CANX, CBLL1, CDH1, CDH11, CDH19,
CDH24, CDH8, CSNK2A1, CSNK2A2, CSNK2A3, CSNK2B, CTBP1, CTBP2, CTNNA1, CTNNB1, CTNND1, CTSB, CTSL, CTSS, DAD1, DDOST, DNM2, DNTTIP1, EED, EPS15, EZH2, FOXA2, FOXF1, FOXJ2, FOXP2,
FOXQ1, FURIN, FYN, GANAB, H2AB1, H2AC14, H2AC18, H2AC19, H2AC20, H2AC4, H2AC6, H2AC7, H2AC8, H2AJ, H2AX, H2AZ2, H2BC1, H2BC10, H2BC11, H2BC12, H2BC12L, H2BC13, H2BC14, H2BC15, H2BC17,
H2BC21, H2BC26, H2BC3, H2BC4, H2BC5, H2BC6, H2BC7, H2BC8, H2BC9, H3-3A, H3-3B, H3C1, H3C10, H3C11, H3C12, H3C13, H3C14, H3C15, H3C2, H3C3, H3C4, H3C6, H3C7, H3C8, H4C1,
H4C11, H4C12, H4C13, H4C14, H4C15, H4C16, H4C2, H4C3, H4C4, H4C5, H4C6, H4C8, H4C9, HDAC1, HDAC2, HEYL, HOXC8, ILF3, JUP, KDM1A, KLF4, KLF9, KMT5A, MAPK1, MAPK3,
MCRIP1, MDM2, MIR10B, MIR200C, MIR9-1, MIR9-2, MIR9-3, MOGS, MOV10, MPHOSPH8, MTBP, MYC, MYCN, OST4, OSTC, PCSK6, PCSK7, PIP5K1C, PKM, POMT1, POMT2, PRDM8, PRKCSH, PSMA1, PSMA2,
PSMA3, PSMA4, PSMA5, PSMA6, PSMA7, PSMB1, PSMB2, PSMB3, PSMB4, PSMB5, PSMB6, PSMB7, PSMC1, PSMC2, PSMC3, PSMC4, PSMC5, PSMC6, PSMD1, PSMD11, PSMD12, PSMD13, PSMD14, PSMD2, PSMD3,
PSMD6, PSMD7, PSMD8, RACK1, RB1, RBBP4, RBBP7, RPN1, RPN2, RPS27A, SEC11A, SEC11C, SEM1, SIRT1, SMARCA4, SNAI1, SNAI2, SOX10, SP1, SPCS1, SPCS2, SPCS3, SRC, STRAP, STT3A,
SUZ12, TCF12, TCF3, TFAP2A, TGIF2, TLE1, TMEM258, TNRC6A, TNRC6B, TNRC6C, TWIST1, TWIST2, UBA52, UBB, UBC, VCL, WT1, ZBTB33, ZC3H12A, ZEB1, ZEB2, ZMYM2, ZNF217
